Organism: Homo sapiens
Source: Harmonizome dataset GO Biological Process Annotations 2025
Set type: biological process
Association: gene-biological process associations from curated gene annotations
Measurement: association by literature curation

Genes (19):
EEF2KMT, METTL21A, VCPKMT, KMT5A, EHMT1, CSKMT, EEF1AKMT3, SETD3, ANTKMT, SETD7, SMYD2, METTL21C, SETD6, EEF1AKMT1, EHMT2, METTL18, SETD2, EEF1AKMT2, ATPSCKMT

Gene set: peptidyl-lysine methylation
The methylation of peptidyl-lysine to form either the mono-, di- or trimethylated derivative. (Gene Ontology, GO_0018022)
Link: http://amigo.geneontology.org/amigo/term/GO:0018022
